Organism: Homo sapiens
Source: miEAA, miRPathDB GO Molecular function mature

microRNAs (21):
- hsa-let-7c-3p
- hsa-let-7c-5p
- hsa-miR-1-5p
- hsa-miR-100-5p
- hsa-miR-126-3p
- hsa-miR-1276
- hsa-miR-146a-3p
- hsa-miR-182-5p
- hsa-miR-200a-3p
- hsa-miR-23a-3p
- hsa-miR-26a-5p
- hsa-miR-27a-3p
- hsa-miR-34a-5p
- hsa-miR-4278
- hsa-miR-485-3p
- hsa-miR-574-3p
- hsa-miR-615-3p
- hsa-miR-708-5p
- hsa-miR-7154-3p
- hsa-miR-96-5p
- hsa-miR-99b-5p

microRNA set: chromatin DNA binding
